lewis
Homo sapiens, Harmonizome dataset GeneRIF Biological Term Annotations

Set type: biological term
Association: gene-biological term associations from literature-supported statements describing functions of genes
Measurement: association by literature curation

Genes (40):
- SELE (selectin E)
- NEWENTRY
- IL17A (interleukin 17A)
- FUT2 (fucosyltransferase 2 (H blood group))
- FUT5 (fucosyltransferase 5)
- TNFRSF9 (TNF receptor superfamily member 9)
- CD44 (CD44 molecule (IN blood group))
- F2 (coagulation factor II, thrombin)
- ST3GAL6 (ST3 beta-galactoside alpha-2,3-sialyltransferase 6)
- PODXL2 (podocalyxin like 2)
- IL18 (interleukin 18)
- ITGB3 (integrin subunit beta 3)
- FUT6 (fucosyltransferase 6)
- CEACAM1 (CEA cell adhesion molecule 1)
- HP (haptoglobin)
- AKT1 (AKT serine/threonine kinase 1)
- MGAT5 (alpha-1,6-mannosylglycoprotein 6-beta-N-acetylglucosaminyltransferase)
- TGFB1 (transforming growth factor beta 1)
- PIK3CG (phosphatidylinositol-4,5-bisphosphate 3-kinase catalytic subunit gamma)
- SELL (selectin L)
- ITGB1 (integrin subunit beta 1)
- CD209 (CD209 molecule)
- FUT1 (fucosyltransferase 1 (H blood group))
- OPRM1 (opioid receptor mu 1)
- NEU4 (neuraminidase 4)
- SELPLG (selectin P ligand)
- BSG (basigin (Ok blood group))
- IL1B (interleukin 1 beta)
- ITGA5 (integrin subunit alpha 5)
- ST3GAL3 (ST3 beta-galactoside alpha-2,3-sialyltransferase 3)
- ADAMTS1 (ADAM metallopeptidase with thrombospondin type 1 motif 1)
- NME1 (NME/NM23 nucleoside diphosphate kinase 1)
- MUC1 (mucin 1, cell surface associated)
- COL18A1 (collagen type XVIII alpha 1 chain)
- SERPINF1 (serpin family F member 1)
- FUT3 (fucosyltransferase 3 (Lewis blood group))
- WFDC2 (WAP four-disulfide core domain 2)
- ITGAV (integrin subunit alpha V)
- FUT4 (fucosyltransferase 4)
- ST3GAL4 (ST3 beta-galactoside alpha-2,3-sialyltransferase 4)
